# response to caffeine

Organism: Dictyostelium discoideum
Source: Gene Ontology annotations
Aspect: biological process
Evidence codes: IDA direct assay; IMP mutant phenotype

Any process that results in a change in state or activity of a cell or an organism (in terms of movement, secretion, enzyme production, gene expression, etc.) as a result of a caffeine stimulus. Caffeine is an alkaloid found in numerous plant species, where it acts as a natural pesticide that paralyzes and kills certain insects feeding upon them.

Genes annotated directly (8):
- DDB_G0281891 (RabGAP/TBC domain-containing protein): acts upstream of or within, IMP PMID:24349132
- acgA (adenylate cyclase): involved in, IDA PMID:16952277
- tor (FRAP subfamily protein kinase): involved in, IDA PMID:30879206
- acaA (adenylate cyclase): involved in, IDA PMID:22928977
- pde4 (cAMP-specific phosphodiesterase): involved in, IDA PMID:22928977
- pikA (phosphatidylinositol-4,5-diphosphate 3-kinase): involved in, IDA PMID:30879206
- acrA (adenylate cyclase): involved in, IDA PMID:16952277
- plaA (calcium-independent PLA2): acts upstream of or within, IMP PMID:22896810

Identifier: GO:0031000
Parent terms: is a response to purine-containing compound; is a response to alkaloid
